Organism: Homo sapiens
Source: Harmonizome dataset Reactome Pathways 2024
Set type: pathway
Association: protein-pathway associations from curated pathways
Measurement: association by literature curation

Genes (58):
CBFB, CDK2, CDK4, CDKN1A, CEBPA, CEBPB, CEBPE, CREB1, CSF3R, DEK, E2F1, EP300, FLI1, GATA2, GFI1, H2AB1, H2AC14, H2AC18, H2AC20, H2AC4, H2AC6, H2AC7, H2AJ, H2AX, H2AZ2,
H2BC1, H2BC11, H2BC12, H2BC12L, H2BC13, H2BC14, H2BC15, H2BC17, H2BC21, H2BC26, H2BC3, H2BC4, H2BC5, H2BC9, H3-3A, H3C15, H3C8, H4C1, IL6R, KLF5, KMT2A, LEF1, MYB, MYC, PML,
RARA, RUNX1, RXRA, SPI1, STAT3, TAL1, TFDP1, TFDP2

Gene set: Transcriptional regulation of granulopoiesis
Link: https://reactome.org/PathwayBrowser/#/R-HSA-9616222
